GO term: minus-end-directed microtubule motor activity
Species: Saccharomyces cerevisiae S288C
Database: Gene Ontology annotations
Description: A motor activity that generates movement along a microtubule toward the minus end, driven by ATP hydrolysis.
Identifier: GO:0008569
Synonyms: ATP-dependent microtubule motor activity, minus-end-directed; ATP-dependent minus-end-directed microtubule motor activity; microtubule motor activity, minus-end-directed; minus-end-directed ATP-dependent microtubule motor activity
Parent terms: is a microtubule motor activity
Aspect: molecular function
Evidence codes: IBA biological aspect of ancestor; IDA direct assay; IEA electronic annotation; IMP mutant phenotype; NAS non-traceable author statement

Genes annotated directly (4):
- CIK1 (Cik1p): contributes to, IDA PMID:16107877
- CIN8 (kinesin motor protein CIN8): enables, IDA PMID:21350123; IMP PMID:27216310; IBA
- DYN1 (dynein heavy chain): enables, IDA PMID:16873064; IDA PMID:25941405; IMP PMID:25941405; IEA; 1 more
- KAR3 (Kar3p): enables, IDA PMID:17382884; IDA PMID:22734002; IDA PMID:25313961; IDA PMID:8041770; 1 more

Complexes and other annotated entities (1):
- Cytoplasmic dynein complex: enables, NAS PMID:16873064
